positive regulation of antimicrobial peptide production
Mus musculus, Gene Ontology annotations

Any process that activates or increases the frequency, rate, or extent of antimicrobial peptide production.

Identifier: GO:0002225
Synonyms: antimicrobial peptide induction; up regulation of antimicrobial peptide production; up-regulation of antimicrobial peptide production; upregulation of antimicrobial peptide production
Parent terms: is a positive regulation of production of molecular mediator of immune response; is a positive regulation of antimicrobial humoral response; is a regulation of antimicrobial peptide production
Regulates: positively regulates antimicrobial peptide production
Child terms with annotated genes: positive regulation of antibacterial peptide production (3); positive regulation of antimicrobial peptide biosynthetic process (1)
Aspect: biological process
Evidence codes: IDA direct assay; IEA electronic annotation

Genes annotated directly (2):
- Il17f (interleukin 17F): involved in, IDA PMID:19144317; IEA
- Il17a (interleukin 17A): involved in, IDA PMID:19144317; IEA

Further genes annotated to more specific terms (3):
Pgc, Nod2, Klk7
